Organism: Homo sapiens
Source: Gene Ontology annotations
Aspect: molecular function
Evidence codes: EXP inferred from experiment; IBA biological aspect of ancestor; IDA direct assay; IEA electronic annotation; TAS traceable author statement

Genes annotated directly (9):
- INPP5A (inositol polyphosphate-5-phosphatase A): enables, EXP PMID:8013665; EXP PMID:8626616; EXP PMID:8769125; IDA PMID:8999861; 2 more
- INPP5B (inositol polyphosphate-5-phosphatase B): enables, IDA PMID:7721860; TAS; IBA; IEA
- INPP5D (inositol polyphosphate-5-phosphatase D): enables, IEA
- INPP5E (inositol polyphosphate-5-phosphatase E): enables, IEA
- INPP5J (inositol polyphosphate-5-phosphatase J): enables, TAS; IEA
- INPP5K (inositol polyphosphate-5-phosphatase K): enables, EXP PMID:10753883; EXP PMID:28190456; EXP PMID:28190459; IEA
- OCRL (OCRL inositol polyphosphate-5-phosphatase): enables, EXP PMID:15474001; EXP PMID:7761412; TAS; IEA
- SYNJ1 (synaptojanin 1): enables, IDA PMID:33349335; IDA PMID:40969890; TAS; IBA; 1 more
- SYNJ2 (synaptojanin 2): enables, IBA; IEA

GO term: inositol-1,4,5-trisphosphate 5-phosphatase activity
Catalysis of the reaction: 1D-myo-inositol 1,4,5-trisphosphate + H2O = 1D-myo-inositol 1,4-bisphosphate + phosphate.
Identifier: GO:0052658
Parent terms: is a inositol-polyphosphate 5-phosphatase activity
